platelet alpha granule
Bos taurus, Gene Ontology annotations

A secretory organelle found in blood platelets, which is unique in that it exhibits further compartmentalization and acquires its protein content via two distinct mechanisms: (1) biosynthesis predominantly at the megakaryocyte (MK) level (with some vestigial platelet synthesis) (e.g. platelet factor 4) and (2) endocytosis and pinocytosis at both the MK and circulating platelet levels (e.g. fibrinogen (Fg) and IgG).

Identifier: GO:0031091
Synonyms: platelet alpha-granule
Parent terms: is a secretory granule
Child terms with annotated genes: platelet alpha granule membrane (2)
Aspect: cellular component
Evidence codes: IBA biological aspect of ancestor; IEA electronic annotation; ISS sequence or structural similarity

Genes annotated directly (3):
- F5 (coagulation factor V): is active in, IBA | located in, IEA
- SERPINA5 (serpin family A member 5): located in, ISS
- VPS33B (VPS33B late endosome and lysosome associated): located in, ISS

Genes annotated directly: located in, IEA (8):
A0AAA9S7Y7, F8, FGG, MMRN1, SERPINE2, STXBP3, THBS1, TREML1

Further genes annotated to more specific terms (2):
SELP, SNCA
